Organism: Homo sapiens
Source: MSigDB 2026.2.Hs, Human Phenotype Ontology

Members (81):
DAW1 GATA2 RFX5 ZNFX1 RSPH3 DNAH7 DRC1 STAT1 DNAAF4 RSPH1 OFD1 FCGR3A DNAH11 TYK2 DNAAF1 IFNGR2 SPAG1 DNAH9 LRRC56 RPGR IRF1 IL12B RSPH4A IKBKG IRF4
IRF8 FOXJ1 ZAP70 ORAI1 DNAI1 DNAAF19 DNAAF11 IFNG CCDC39 MCTS1 ISG15 ODAD3 RSPH9 DNAAF5 DNAJB13 CYBB CCNO DOCK11 IL12RB1 CFAP221 ODAD1 CLXN DNAH1 DNAAF6 ODAD4
RORC DNAAF2 HYDIN DRC4 DNAI2 NME8 REL NME5 GAS2L2 BRWD1 IFNGR1 STK36 MCIDAS TTC12 NEK10 CFAP300 DNAL1 SPEF2 TBX21 DNAAF3 ODAD2 MAP3K14 CCDC40 SPPL2A DCLRE1C
CFAP74 DRC2 DNAH5 NFKBIA ZMYND10 CFAP298

Gene set: HP_UNUSUAL_MYCOBACTERIAL_INFECTION
Unusual mycobacterial infection. Increased susceptibility to mycobacterial infections as manifested by recurrent or severe/disseminated infection with mycobacterial organisms, including Mycobacterium tuberculosis, non-tuberculous mycobacteria (NTM), or BCG. []
Exact source: HP:5210110
